# peripheral vascular disease

Organism: Homo sapiens
Source: GenCC gene-disease validity submissions

Genes (1):
- NMNAT2 (nicotinamide nucleotide adenylyltransferase 2): moderate (autosomal recessive, PanelApp Australia) PMID:20126265 PMID:25271157

Identifier: MONDO:0005294
